Organism: Homo sapiens
Source: TFLink, small- and large-scale evidence

Targets (2):
- EAF2 (ELL associated factor 2)
- EAF1 (ELL associated factor 1)

Transcription factor: TFPT (TCF3 fusion partner)
